calcium/calmodulin dependent kinase 2 signaling pathway
Rattus norvegicus, Rat Genome Database Pathway Ontology annotations

Calcium/calmodulin dependent kinase 2 (CAMK2) signaling plays important roles in excitation-contraction coupling in the heart and long-term potentiation (LPT) and memory in the brain.

Identifier: PW:0001185
Synonyms: CAMKII signaling pathway
Parent terms: is a calcium/calmodulin dependent kinase signaling pathway
Evidence codes: ISO sequence orthology; TAS traceable author statement

Genes annotated directly (28):
- Cacna1c (calcium voltage-gated channel subunit alpha1 C): ISO PMID:23091085
- Cacnb2 (calcium voltage-gated channel auxiliary subunit beta 2): ISO PMID:23091085
- Cacng2 (calcium voltage-gated channel auxiliary subunit gamma 2): ISO PMID:22334212
- Calm1 (calmodulin 1): ISO PMID:22717267; ISO PMID:23091085
- Calm2 (calmodulin 2): ISO PMID:22717267; ISO PMID:23091085
- Calm3 (calmodulin 3): ISO PMID:22717267; ISO PMID:23091085
- Camk2a (calcium/calmodulin-dependent protein kinase II alpha): ISO PMID:22334212; ISO PMID:22717267
- Camk2b (calcium/calmodulin-dependent protein kinase II beta): ISO PMID:22334212; ISO PMID:22717267
- Camk2d (calcium/calmodulin-dependent protein kinase II delta): ISO PMID:22717267; ISO PMID:23091085
- Camk2g (calcium/calmodulin-dependent protein kinase II gamma): ISO PMID:22717267
- Camk2n1 (calcium/calmodulin-dependent protein kinase II inhibitor 1): ISO PMID:21070840; ISO PMID:21301225
- Camk2n2 (calcium/calmodulin-dependent protein kinase II inhibitor 2): ISO PMID:21070840; ISO PMID:21301225
- Dlg1 (discs large MAGUK scaffold protein 1): ISO PMID:22717267
- Gria1 (glutamate ionotropic receptor AMPA type subunit 1): ISO PMID:22334212
- Grin1 (glutamate ionotropic receptor NMDA type subunit 1): ISO PMID:22717267
- Grin2a (glutamate ionotropic receptor NMDA type subunit 2A): ISO PMID:22717267
- Grin2b (glutamate ionotropic receptor NMDA type subunit 2B): ISO PMID:22334212; ISO PMID:22717267
- Hdac4 (histone deacetylase 4): ISO PMID:21255680
- Hdac5 (histone deacetylase 5): ISO PMID:21255680
- Lrrc7 (leucine rich repeat containing 7): ISO PMID:22717267
- Pln (phospholamban): ISO PMID:23091085
- Ppm1e (protein phosphatase, Mg2+/Mn2+ dependent, 1E): ISO PMID:18454172
- Ppm1f (protein phosphatase, Mg2+/Mn2+ dependent, 1F): TAS PMID:18454172
- Ppp1cc (protein phosphatase 1 catalytic subunit gamma): ISO PMID:18454172
- Ppp2ca (protein phosphatase 2 catalytic subunit alpha): TAS PMID:18454172
- Ryr2 (ryanodine receptor 2): ISO PMID:23091085
- Scn5a (sodium voltage-gated channel alpha subunit 5): ISO PMID:23091085
- Syngap1 (synaptic Ras GTPase activating protein 1): ISO PMID:22717267
